farnesylcysteine lyase activity
Mus musculus, Gene Ontology annotations

Catalysis of the reaction: S-[(2E,6E)-farnesyl]-L-cysteine + O2 + H2O = (2-trans,6-trans)-farnesal + L-cysteine + H2O2.

Identifier: GO:0102149
Parent terms: is a prenylcysteine oxidase activity
Aspect: molecular function
Evidence codes: IEA electronic annotation; ISO sequence orthology; ISS sequence or structural similarity

Genes annotated directly (2):
- Pcyox1 (prenylcysteine oxidase 1): enables, ISS; IEA; ISO
- Pcyox1l (prenylcysteine oxidase 1 like): enables, ISS; IEA
